# error-prone translesion synthesis

Organism: Canis lupus familiaris
Source: Gene Ontology annotations
Aspect: biological process
Evidence codes: IBA biological aspect of ancestor; IEA electronic annotation

The conversion of DNA-damage induced single-stranded gaps into large molecular weight DNA after replication by using a specialized DNA polymerase or replication complex to insert a defined nucleotide across the lesion. This process does not remove the replication-blocking lesions and causes an increase in the endogenous mutation level. For example, in E. coli, a low fidelity DNA polymerase, pol V, copies lesions that block replication fork progress. This produces mutations specifically targeted to DNA template damage sites, but it can also produce mutations at undamaged sites.

Genes annotated directly (1):
- REV1 (REV1 DNA directed polymerase): involved in, IEA; IBA

Genes annotated directly: involved in, IBA; IEA (4):
REV3L, POLE2, POLH, POLK

Genes annotated directly: involved in, IEA (4):
POLD3, POLQ, MAD2L2, PRIMPOL

Identifier: GO:0042276
Synonyms: mutagenic PRR
Parent terms: is a translesion synthesis
